Wild type beta-2-microglobulin-related Amyloidosis
Homo sapiens, DISEASES (Jensen lab), knowledge channel; confidence from 1 to 5

Identifier: AmyCo:33

Genes annotated directly: confidence 4, AmyCo (4):
- A2M (alpha-2-macroglobulin)
- APCS (amyloid P component, serum)
- APOE (apolipoprotein E)
- B2M (beta-2-microglobulin)
